Organism: Homo sapiens
Source: DisGeNET, curated associations
Class: Mental or Behavioral Dysfunction

Associated genes (8):
- APP (amyloid beta precursor protein): score 0.32; CTD; 1 papers
- MAPT (microtubule associated protein tau): score 0.31; CTD; 2 papers
- CP (ceruloplasmin): score 0.30; CTD; 1 papers
- DNMT1 (DNA methyltransferase 1): score 0.30; CTD; 1 papers
- GRN (granulin precursor): score 0.30; CTD; 2 papers
- SLC6A3 (solute carrier family 6 member 3): score 0.30; CTD; 1 papers
- SLC9A8 (solute carrier family 9 member A8): score 0.30; CTD; 1 papers
- TREM2 (triggering receptor expressed on myeloid cells 2): score 0.30; CTD; 1 papers

Disease: Familial Dementia
UMLS: C0751071
